# decreased protein localization to mitotic spindle midzone

Organism: Schizosaccharomyces pombe
Source: PomBase single-locus phenotype annotations

A cell phenotype observed in the vegetative growth phase of the life cycle in which the localization of a protein to the mitotic spindle midzone is decreased. The mitotic spindle midzone is the area in the center of the mitotic spindle where the spindle microtubules from opposite poles overlap.

Genes whose perturbation gives this phenotype (2):
- ase1 (antiparallel microtubule cross-linking factor Ase1): ase1delta (deletion, microscopy) PMID:15647375
- atb2 (tubulin alpha 2): atb2-983 (amino_acid_mutation, Not assayed or wild type, microscopy) PMID:16394105

Further genes annotated to more specific terms (2):
bir1, klp9

Identifier: FYPO:0003841
Synonyms: decreased protein localisation to mitotic spindle midzone; decreased protein localization to spindle midzone during mitosis; decreased protein localization to spindle midzone during vegetative growth; reduced protein localization to mitotic spindle midzone
Parent terms: is a abnormal protein localization to mitotic spindle midzone
Child terms with annotated genes: decreased protein localization to mitotic spindle midzone during anaphase (2); decreased protein localization to mitotic spindle midzone, with protein distributed along spindle, during anaphase B (1)
